GTPase regulator activity (GO:0030695)
Caenorhabditis elegans, WormEnrichr library Coexpression Predicted GO Molecular Function 2018

Set type: genes predicted for the term from their co-expression with genes already linked to it

Genes (160):
ptp-3, F47G4.4, lin-14, tbc-17, ubr-4, zfp-1, pmr-1, phkb-1, syg-2, R06F6.8, gpa-7, scc-3, mca-3, dhhc-8, lin-17, egl-27, unc-51, gck-4, let-526, sad-1, vab-1, unc-2, tbc-11, gex-2, mnk-1,
marc-5, vab-10, hmp-2, cest-19, pifk-1A, tbc-8, ark-1, madd-2, vab-15, aex-3, pac-1, unc-31, T04C9.1, unc-80, phka-1, lat-1, larp-1, snx-27, nsf-1, unc-18, dop-6, set-16, zfr-1, daf-3, ama-1,
che-3, cfi-1, hpo-11, par-1, plc-1, B0198.3, tub-2, pcf-11, nhl-2, dep-1, par-3, phkg-1, sdc-3, hex-3, snrp-200, daf-2, prp-8, unc-53, aat-3, apc-17, tba-5, syd-1, pag-3, hda-4, csk-1,
rpm-1, dyn-1, rga-9, zyg-8, mgl-3, pigw-1, mep-1, unc-10, pole-1, unc-71, lrk-1, F10G7.10, wnk-1, dhc-1, ser-3, unc-14, trk-1, osm-3, dgk-1, rin-1, zyg-9, ceh-44, gcn-2, gei-17, trp-2,
mrp-6, nrps-1, tbc-13, sma-9, rrf-3, trr-1, egl-2, unc-103, zfh-2, set-26, magi-1, ldb-1, cpna-5, dnbp-1, src-1, egl-19, unc-16, mapk-15, daf-19, dkf-2, sea-2, unc-13, kin-4, daf-4, hgap-2,
chd-3, mel-11, taf-2, par-4, atm-1, tcer-1, plx-1, smg-1, efn-4, arid-1, jnk-1, pqn-80, depd-5, cam-1, let-363, slo-1, eel-1, M03C11.1, F10E7.9, ssl-1, syd-2, unc-73, K11H12.9, cmtr-1, unc-104,
sam-10, vps-15, twk-39, unc-63, daf-8, Y92H12BM.1, taf-6.2, pezo-1, cbp-1, gbb-1
